Disease: autosomal dominant congenital deafness with onychodystrophy
Species: Rattus norvegicus
Database: Rat Genome Database disease ontology annotations
Description: A syndrome that is characterized by autosomal dominant inheritance of congenital deafness and onychodystrophy and that has material basis in heterozygous mutation in the ATP6V1B2 gene on chromosome 8p21.
Identifier: DOID:0080720
Synonyms: AUTOSOMAL DOMINANT DEAFNESS - ONYCHODYSTROPHY SYNDROME; congenital deafness, and onychodystrophy, autosomal dominant; DDOD; DDOD syndrome
Parent terms: is a autosomal dominant disease; is a physical disorder; is a syndrome; is a Malformed Nails; is a Deafness; is a Tooth Abnormalities
Evidence codes: ISO sequence orthology; ISS sequence or structural similarity

Genes annotated directly (1):
- Atp6v1b2 (ATPase H+ transporting V1 subunit B2): ISO from CTD; ISO from OMIM; ISO from ClinVar PMID:25741868; 1 more
